Organism: Mus musculus
Source: Gene Ontology annotations (part 3 of 5)
Aspect: cellular component
Further genes annotated only to more specific terms: 4426
Evidence codes: EXP inferred from experiment; HDA high-throughput direct assay; IBA biological aspect of ancestor; IC inferred by curator; IDA direct assay; IEA electronic annotation; IGI genetic interaction; IMP mutant phenotype; ISA sequence alignment; ISM sequence model; ISO sequence orthology; ISS sequence or structural similarity; NAS non-traceable author statement; RCA reviewed computational analysis; TAS traceable author statement

Genes annotated directly, continued:
- Or52ab4: located in, IEA; ISA PMID:14611657
- Or52ab7: located in, IEA; ISA PMID:14611657
- Or52ac1: located in, IEA; ISA PMID:14611657
- Or52ad1: located in, IEA; ISA PMID:14611657
- Or52ae7 (olfactory receptor family 52 subfamily AE member 7): located in, IEA; ISA PMID:14611657
- Or52ae9: located in, IEA; ISA PMID:14611657
- Or52b1: located in, IEA; ISA PMID:14611657
- Or52b2: located in, IEA; ISA PMID:14611657
- Or52b3: located in, IEA; ISA PMID:14611657
- Or52b4: located in, IEA; ISA PMID:14611657
- Or52d1: located in, IEA; ISA PMID:14611657
- Or52d13: located in, IEA; ISA PMID:14611657
- Or52d3: located in, IEA; ISA PMID:14611657
- Or52e15: located in, IEA; ISA PMID:14611657
- Or52e18: located in, IEA; ISA PMID:14611657
- Or52e19b: located in, IEA; ISA PMID:14611657
- Or52e2: located in, IEA; ISA PMID:14611657
- Or52e3: located in, IEA; ISA PMID:14611657
- Or52e4: located in, IEA; ISA PMID:14611657
- Or52e5: located in, IEA; ISA PMID:14611657
- Or52e7: located in, IEA; ISA PMID:14611657
- Or52e8: located in, IEA; ISA PMID:14611657
- Or52e8b: located in, IEA; ISA PMID:14611657
- Or52h1: located in, IEA; ISA PMID:14611657
- Or52h2: located in, IEA; ISA PMID:14611657
- Or52h7: located in, IEA; ISA PMID:14611657
- Or52h9: located in, IEA; ISA PMID:14611657
- Or52i2: located in, IEA; ISA PMID:14611657
- Or52j3: located in, IEA; ISA PMID:14611657
- Or52k2: located in, IEA; ISA PMID:14611657
- Or52l1: located in, IEA; ISA PMID:14611657
- Or52m1: located in, IEA; ISA PMID:14611657
- Or52m2: located in, IEA; ISA PMID:14611657
- Or52n2: located in, IEA; ISA PMID:14611657
- Or52n20: located in, IEA; ISA PMID:14611657
- Or52n2b: located in, IEA; ISA PMID:14611657
- Or52n2c: located in, IEA; ISA PMID:14611657
- Or52n3: located in, IEA; ISA PMID:14611657
- Or52n4: located in, IEA; ISA PMID:14611657
- Or52n4b: located in, IEA; ISA PMID:14611657
- Or52n5: located in, IEA; ISA PMID:14611657
- Or52p1: located in, IEA; ISA PMID:14611657
- Or52p2: located in, IEA; ISA PMID:14611657
- Or52r1: located in, IEA; ISA PMID:14611657
- Or52r1b: located in, IEA; ISA PMID:14611657
- Or52r1c: located in, IEA; ISA PMID:14611657
- Or52s1: located in, IEA; ISA PMID:14611657
- Or52s19: located in, IEA; ISA PMID:14611657
- Or52s1b: located in, IEA; ISA PMID:14611657
- Or52s6: located in, IEA; ISA PMID:14611657
- Or52u1: located in, IEA; ISA PMID:14611657
- Or52w1: located in, IEA; ISA PMID:14611657
- Or52x1: located in, IEA; ISA PMID:14611657
- Or52z1: located in, IEA; ISA PMID:14611657
- Or52z12: located in, IEA; ISA PMID:14611657
- Or52z13: located in, IEA; ISA PMID:14611657
- Or52z14: located in, IEA; ISA PMID:14611657
- Or55b10: located in, IEA; ISA PMID:14611657
- Or55b3: located in, IEA; ISA PMID:14611657
- Or55b4: located in, IEA; ISA PMID:14611657
- Or56a3: located in, IEA; ISA PMID:14611657
- Or56a3b: located in, IEA; ISA PMID:14611657
- Or56a4: located in, IEA; ISA PMID:14611657
- Or56a5: located in, IEA; ISA PMID:14611657
- Or56b1 (olfactory receptor family 56 subfamily B member 1): located in, IEA; ISA PMID:14611657
- Or56b1b: located in, IEA; ISA PMID:14611657
- Or56b2: located in, IEA; ISA PMID:14611657
- Or56b34: located in, IEA; ISA PMID:14611657
- Or56b35: located in, IEA; ISA PMID:14611657
- Or5a1: located in, IEA; ISA PMID:14611657
- Or5a3: located in, IEA; ISA PMID:14611657
- Or5ac15: located in, IEA; ISA PMID:14611657
- Or5ac16: located in, IEA; ISA PMID:14611657
- Or5ac17 (olfactory receptor family 5 subfamily AC member 17): located in, IEA; ISA PMID:14611657
- Or5ac19: located in, IEA; ISA PMID:14611657
- Or5ac20 (olfactory receptor family 5 subfamily AC member 20): located in, IEA; ISA PMID:14611657
- Or5ac21: located in, IEA; ISA PMID:14611657
- Or5ac22: located in, IEA; ISA PMID:14611657
- Or5ac23: located in, IEA; ISA PMID:14611657
- Or5ac24: located in, IEA; ISA PMID:14611657
- Or5ac25: located in, IEA; ISA PMID:14611657
- Or5ae1: located in, IEA; ISA PMID:14611657
- Or5ae2 (olfactory receptor family 5 subfamily AE member 2): located in, IEA; ISA PMID:14611657
- Or5af1: located in, IEA; ISA PMID:14611657
- Or5af2: located in, IEA; ISA PMID:14611657
- Or5ak20: located in, IEA; ISA PMID:14611657
- Or5ak22: located in, IEA; ISA PMID:14611657
- Or5ak23: located in, IEA; ISA PMID:14611657
- Or5ak24: located in, IEA; ISA PMID:14611657
- Or5ak25: located in, IEA; ISO PMID:14611657
- Or5ak4: located in, IEA; ISA PMID:14611657
- Or5al1: located in, IEA; ISA PMID:14611657
- Or5al5: located in, IEA; ISA PMID:14611657
- Or5al6: located in, IEA; ISA PMID:14611657
- Or5al7: located in, IEA; ISA PMID:14611657
- Or5an1: located in, IEA; ISO; ISA PMID:14611657
- Or5an10: located in, IEA; ISO; ISA PMID:14611657
- Or5an11: located in, IEA; ISO; ISA PMID:14611657
- Or5an1b: located in, IEA; ISO; ISA PMID:14611657
- Or5an1c (olfactory receptor family 5 subfamily AN member 1C): located in, IEA; ISO; ISA PMID:14611657
- Or5an6: located in, IEA; ISA PMID:14611657
- Or5an9: located in, IEA; ISO; ISA PMID:14611657
- Or5ap2: located in, IEA; ISA PMID:14611657
- Or5aq1: located in, IEA; ISA PMID:14611657
- Or5aq1b (olfactory receptor family 5 subfamily AQ member 1B): located in, IEA; ISA PMID:14611657
- Or5aq6: located in, IEA; ISA PMID:14611657
- Or5aq7: located in, IEA; ISA PMID:14611657
- Or5ar1: located in, IEA; ISA PMID:14611657
- Or5as1: located in, IEA; ISA PMID:14611657
- Or5au1: located in, IEA; ISA PMID:14611657
- Or5b101: located in, IEA; ISA PMID:14611657
- Or5b102: located in, IEA; ISA PMID:14611657
- Or5b104: located in, IEA; ISA PMID:14611657
- Or5b105: located in, IEA; ISA PMID:14611657
- Or5b106 (olfactory receptor family 5 subfamily B member 106): located in, IEA; ISA PMID:14611657
- Or5b107: located in, IEA; ISA PMID:14611657
- Or5b108: located in, IEA; ISA PMID:14611657
- Or5b109: located in, IEA; ISA PMID:14611657
- Or5b111: located in, IEA; ISA PMID:14611657
- Or5b112: located in, IEA; ISA PMID:14611657
- Or5b113: located in, IEA; ISA PMID:14611657
- Or5b116: located in, IEA; ISA PMID:14611657
- Or5b117: located in, IEA; ISA PMID:14611657
- Or5b118: located in, IEA; ISA PMID:14611657
- Or5b119: located in, IEA; ISA PMID:14611657
- Or5b12: located in, IEA; ISA PMID:14611657
- Or5b120: located in, IEA; ISA PMID:14611657
- Or5b121: located in, IEA; ISA PMID:14611657
- Or5b122: located in, IEA; ISA PMID:14611657
- Or5b123: located in, IEA; ISA PMID:14611657
- Or5b124 (olfactory receptor family 5 subfamily B member 124): located in, IEA; ISA PMID:14611657
- Or5b12b: located in, IEA; ISA PMID:14611657
- Or5b21: located in, IEA; ISA PMID:14611657
- Or5b24: located in, IEA; ISA PMID:14611657
- Or5b3: located in, IEA; ISA PMID:14611657
- Or5b94: located in, IEA; ISA PMID:14611657
- Or5b95: located in, IEA; ISA PMID:14611657
- Or5b96: located in, IEA; ISA PMID:14611657
- Or5b97: located in, IEA; ISA PMID:14611657
- Or5b98: located in, IEA; ISA PMID:14611657
- Or5b99: located in, IEA; ISA PMID:14611657
- Or5bb10 (olfactory receptor family 5 subfamily BB member 10): located in, IEA; ISA PMID:14611657
- Or5be3: located in, IEA; ISA PMID:14611657
- Or5bh3 (olfactory receptor family 5 subfamily BH member 3): located in, IEA; ISA PMID:14611657
- Or5bw2: located in, IEA; ISA PMID:14611657
- Or5c1: located in, IEA; ISA PMID:14611657
- Or5d14: located in, IEA; ISA PMID:14611657
- Or5d16 (olfactory receptor family 5 subfamily D member 16): located in, IEA; ISA PMID:14611657
- Or5d18: located in, IEA; ISA PMID:14611657
- Or5d3: located in, IEA; ISA PMID:14611657
- Or5d35: located in, IEA; ISA PMID:14611657
- Or5d36: located in, IEA; ISA PMID:14611657
- Or5d37: located in, IEA; ISA PMID:14611657
- Or5d38: located in, IEA; ISA PMID:14611657
- Or5d39 (olfactory receptor family 5 subfamily D member 39): located in, IEA; ISA PMID:14611657
- Or5d40: located in, IEA; ISA PMID:14611657
- Or5d41: located in, IEA; ISA PMID:14611657
- Or5d43: located in, IEA; ISA PMID:14611657
- Or5d44 (olfactory receptor family 5 subfamily D member 44): located in, IEA; ISA PMID:14611657
- Or5d45: located in, IEA; ISA PMID:14611657
- Or5d46: located in, IEA; ISA PMID:14611657
- Or5d47: located in, IEA; ISA PMID:14611657
- Or5e1: located in, IEA; ISA PMID:14611657
- Or5g23: located in, IEA; ISA PMID:14611657
- Or5g25: located in, IEA; ISA PMID:14611657
- Or5g26: located in, IEA; ISA PMID:14611657
- Or5g27: located in, IEA; ISA PMID:14611657
- Or5g29: located in, IEA; ISA PMID:14611657
- Or5g9 (olfactory receptor family 5 subfamily G member 9): located in, IEA; ISA PMID:14611657
- Or5h17: located in, IEA; ISA PMID:14611657
- Or5h18: located in, IEA; ISA PMID:14611657
- Or5h19: located in, IEA; ISA PMID:14611657
- Or5h22: located in, IEA; ISA PMID:14611657
- Or5h23: located in, IEA; ISA PMID:14611657
- Or5h25: located in, IEA; ISA PMID:14611657
- Or5h26: located in, IEA; ISA PMID:14611657
- Or5i1: located in, IEA; ISO PMID:14611657
- Or5j1: located in, IEA; ISA PMID:14611657
- Or5j3 (olfactory receptor family 5 subfamily J member 3): located in, IEA; ISO PMID:14611657
- Or5k1: located in, IEA; ISA PMID:14611657
- Or5k14: located in, IEA; ISA PMID:14611657
- Or5k15 (olfactory receptor family 5 subfamily J member 15): located in, IEA; ISA PMID:14611657
- Or5k16: located in, IEA; ISA PMID:14611657
- Or5k17: located in, IEA; ISA PMID:14611657
- Or5k1b: located in, IEA; ISA PMID:14611657
- Or5k3 (olfactory receptor family 5 subfamily K member 3): located in, IEA; ISA PMID:14611657
- Or5l13 (olfactory receptor family 5 subfamily L member 13): located in, IEA; ISA PMID:14611657
- Or5l14: located in, IEA; ISA PMID:14611657
- Or5m10: located in, IEA; ISA PMID:14611657
- Or5m10b: located in, IEA; ISA PMID:14611657
- Or5m11b: located in, IEA; ISA PMID:14611657
- Or5m12: located in, IEA; ISA PMID:14611657
- Or5m13b: located in, IEA; ISA PMID:14611657
- Or5m3: located in, IEA; ISA PMID:14611657
- Or5m3b: located in, IEA; ISA PMID:14611657
- Or5m5 (olfactory receptor family 5 subfamily M member 5): located in, IEA; ISA PMID:14611657
- Or5m8: located in, IEA; ISA PMID:14611657
- Or5m9: located in, IEA; ISA PMID:14611657
- Or5m9b: located in, IEA; ISA PMID:14611657
- Or5o1: located in, IEA; ISA PMID:14611657
- Or5p1: located in, IEA; ISA PMID:14611657
- Or5p4: located in, IEA; ISA PMID:14611657
- Or5p5: located in, IEA; ISA PMID:14611657
- Or5p50: located in, IEA; ISA PMID:14611657
- Or5p51 (olfactory receptor family 5 subfamily P member 51): located in, IEA; ISA PMID:14611657
- Or5p52: located in, IEA; ISA PMID:14611657
- Or5p53 (olfactory receptor family 5 subfamily P member 53): located in, IEA; ISA PMID:14611657
- Or5p54: located in, IEA; ISA PMID:14611657
- Or5p55: located in, IEA; ISA PMID:14611657
- Or5p56: located in, IEA; ISA PMID:14611657
- Or5p57: located in, IEA; ISA PMID:14611657
- Or5p58: located in, IEA; ISA PMID:14611657
- Or5p59: located in, IEA; ISA PMID:14611657
- Or5p6 (olfactory receptor family 5 subfamily P member 6): located in, IEA; ISA PMID:14611657
- Or5p60: located in, IEA; ISA PMID:14611657
- Or5p61 (olfactory receptor family 5 subfamily P member 61): located in, IEA; ISA PMID:14611657
- Or5p62: located in, IEA; ISA PMID:14611657
- Or5p63: located in, IEA; ISA PMID:14611657
- Or5p64: located in, IEA; ISA PMID:14611657
- Or5p66 (olfactory receptor family 5 subfamily P member 66): located in, IEA; ISA PMID:14611657
- Or5p67: located in, IEA; ISA PMID:14611657
- Or5p68: located in, IEA; ISA PMID:14611657
- Or5p69: located in, IEA; ISA PMID:14611657
- Or5p70: located in, IEA; ISA PMID:14611657
- Or5p72: located in, IEA; ISA PMID:14611657
- Or5p73: located in, IEA; ISA PMID:14611657
- Or5p76: located in, IEA; ISA PMID:14611657
- Or5p78: located in, IEA; ISA PMID:14611657
- Or5p79: located in, IEA; ISA PMID:14611657
- Or5p80: located in, IEA; ISA PMID:14611657
- Or5p81: located in, IEA; ISA PMID:14611657
- Or5t15: located in, IEA; ISA PMID:14611657
- Or5t16: located in, IEA; ISA PMID:14611657
- Or5t17: located in, IEA; ISA PMID:14611657
- Or5t18: located in, IEA; ISA PMID:14611657
- Or5t5: located in, IEA; ISA PMID:14611657
- Or5t7: located in, IEA; ISA PMID:14611657
- Or5t9: located in, IEA; ISA PMID:14611657
- Or5v1 (olfactory receptor family 5 subfamily V member 1): located in, IEA; ISO PMID:14611657
- Or5v1b: located in, IEA; ISO PMID:14611657
- Or5w1: located in, IEA; ISA PMID:14611657
- Or5w10: located in, IEA; ISA PMID:14611657
- Or5w11: located in, IEA; ISA PMID:14611657
- Or5w12: located in, IEA; ISA PMID:14611657
- Or5w13: located in, IEA; ISA PMID:14611657
- Or5w14: located in, IEA; ISA PMID:14611657
- Or5w15: located in, IEA; ISA PMID:14611657
- Or5w16: located in, IEA; ISA PMID:14611657
- Or5w17 (olfactory receptor family 5 subfamily W member 17): located in, IEA; ISA PMID:14611657
- Or5w18: located in, IEA; ISA PMID:14611657
- Or5w19: located in, IEA; ISA PMID:14611657
- Or5w1b: located in, IEA; ISA PMID:14611657
- Or5w20 (olfactory receptor family 5 subfamily W member 20): located in, IEA; ISA PMID:14611657
- Or5w22: located in, IEA; ISA PMID:14611657
- Or5w8: located in, IEA; ISA PMID:14611657
- Or6a2: located in, IEA; ISA PMID:14611657
- Or6aa1: located in, IEA; ISA PMID:14611657
- Or6ae1: located in, IEA; ISA PMID:14611657
- Or6b1: located in, IEA; ISA PMID:14611657
- Or6b13: located in, IEA; ISA PMID:14611657
- Or6b2: located in, IEA; ISA PMID:14611657
- Or6b2b: located in, IEA; ISA PMID:14611657
- Or6b3: located in, IEA; ISA PMID:14611657
- Or6b6: located in, IEA; ISA PMID:14611657
- Or6b9: located in, IEA; ISA PMID:14611657
- Or6c1 (olfactory receptor family 6 subfamily C member 1): located in, IEA; ISA PMID:14611657
- Or6c1b: located in, IEA; ISA PMID:14611657
- Or6c2: located in, IEA; ISA PMID:14611657
- Or6c201: located in, IEA; ISA PMID:14611657
- Or6c202: located in, IEA; ISA PMID:14611657
- Or6c203: located in, IEA; ISA PMID:14611657
- Or6c205: located in, IEA; ISA PMID:14611657
- Or6c206: located in, IEA; ISA PMID:14611657
- Or6c207: located in, IEA; ISA PMID:14611657
- Or6c208: located in, IEA; ISA PMID:14611657
- Or6c209: located in, IEA; ISA PMID:14611657
- Or6c210: located in, IEA; ISA PMID:14611657
- Or6c211: located in, IEA; ISA PMID:14611657
- Or6c212 (olfactory receptor family 6 subfamily C member 212): located in, IEA; ISA PMID:14611657
- Or6c213: located in, IEA; ISA PMID:14611657
- Or6c214: located in, IEA; ISA PMID:14611657
- Or6c215: located in, IEA; ISA PMID:14611657
- Or6c216: located in, IEA; ISA PMID:14611657
- Or6c217 (olfactory receptor family 6 subfamily C member 217): located in, IEA; ISA PMID:14611657
- Or6c219: located in, IEA; ISA PMID:14611657
- Or6c2b: located in, IEA; ISA PMID:14611657
- Or6c3: located in, IEA; ISA PMID:14611657
- Or6c33: located in, IEA; ISA PMID:14611657
- Or6c35: located in, IEA; ISA PMID:14611657
- Or6c38: located in, IEA; ISA PMID:14611657
- Or6c3b: located in, IEA; ISA PMID:14611657
- Or6c5: located in, IEA; ISA PMID:14611657
- Or6c5c: located in, IEA; ISA PMID:14611657
- Or6c6: located in, IEA; ISA PMID:14611657
- Or6c65: located in, IEA; ISA PMID:14611657
- Or6c66: located in, IEA; ISA PMID:14611657
- Or6c66b: located in, IEA; ISA PMID:14611657
- Or6c68: located in, IEA; ISA PMID:14611657
- Or6c69: located in, IEA; ISA PMID:14611657
- Or6c69b: located in, IEA; ISA PMID:14611657
- Or6c69c: located in, IEA; ISA PMID:14611657
- Or6c6c: located in, IEA; ISA PMID:14611657
- Or6c70: located in, IEA; ISA PMID:14611657
- Or6c74: located in, IEA; ISA PMID:14611657
- Or6c75: located in, IEA; ISA PMID:14611657
- Or6c76: located in, IEA; ISA PMID:14611657
- Or6c76b: located in, IEA; ISA PMID:14611657
- Or6c8: located in, IEA; ISA PMID:14611657
- Or6c88: located in, IEA; ISA PMID:14611657
- Or6c8b: located in, IEA; ISA PMID:14611657
- Or6d12: located in, IEA; ISA PMID:14611657
- Or6d13: located in, IEA; ISA PMID:14611657
- Or6d14: located in, IEA; ISA PMID:14611657
- Or6d15: located in, IEA; ISA PMID:14611657
- Or6e1 (olfactory receptor family 6 subfamily E member 1): located in, IEA; ISA PMID:14611657
- Or6f1 (olfactory receptor family 6 subfamily F member 1): located in, IEA; ISA PMID:14611657
- Or6f2: located in, IEA; ISO PMID:14611657
- Or6k14: is active in, IBA | located in, IEA; ISA PMID:14611657
- Or6k2: is active in, IBA | located in, IEA; ISA PMID:14611657
- Or6k4: is active in, IBA | located in, IEA; ISA PMID:14611657
- Or6k6: is active in, IBA | located in, IEA; ISA PMID:14611657
- Or6n1: located in, IEA; ISA PMID:14611657
- Or6n2: is active in, IBA | located in, IEA; ISA PMID:14611657
- Or6p1: located in, IEA; ISA PMID:14611657
- Or6s1: located in, IEA; ISA PMID:14611657
- Or6x1: located in, IEA; ISA PMID:14611657
- Or6y1: located in, IEA; ISA PMID:14611657
- Or6z1: located in, IEA; ISA PMID:14611657
- Or6z3: located in, IEA; ISA PMID:14611657
- Or6z5: located in, IEA; ISA PMID:14611657
- Or6z6: located in, IEA; ISA PMID:14611657
- Or6z7 (olfactory receptor family 6 subfamily Z member 7): located in, IEA; ISA PMID:14611657
- Or7a35: located in, IEA; ISA PMID:14611657
- Or7a36: located in, IEA; ISA PMID:14611657
- Or7a37: located in, IEA; ISA PMID:14611657
- Or7a38: located in, IEA; ISA PMID:14611657
- Or7a40: located in, IEA; ISA PMID:14611657
- Or7a41: located in, IEA; ISA PMID:14611657
- Or7c19: located in, IEA; ISA PMID:14611657
- Or7c70: located in, IEA; ISA PMID:14611657
- Or7d10: located in, IEA; ISA PMID:14611657
- Or7d11: located in, IEA; ISA PMID:14611657
- Or7d9: located in, IEA; ISA PMID:14611657
- Or7e165: located in, IEA; ISA PMID:14611657
- Or7e166: located in, IEA; ISA PMID:14611657
- Or7e168: located in, IEA; ISA PMID:14611657
- Or7e169: located in, IEA; ISA PMID:14611657
- Or7e170: located in, IEA; ISA PMID:14611657
- Or7e173: located in, IEA; ISA PMID:14611657
- Or7e174: located in, IEA; ISA PMID:14611657
- Or7e175: located in, IEA; ISA PMID:14611657
- Or7e176: located in, IEA; ISA PMID:14611657
- Or7e177: located in, IEA; ISA PMID:14611657
- Or7e178: located in, IEA; ISA PMID:14611657
- Or7g12: located in, IEA; ISA PMID:14611657
- Or7g16: located in, IEA; ISA PMID:14611657
- Or7g17: located in, IEA; ISA PMID:14611657
- Or7g18: located in, IEA; ISA PMID:14611657
- Or7g19: located in, IEA; ISA PMID:14611657
- Or7g20: located in, IEA; ISA PMID:14611657
- Or7g21: located in, IEA; ISA PMID:14611657
- Or7g22: located in, IEA; ISA PMID:14611657
- Or7g25: located in, IEA; ISA PMID:14611657
- Or7g26: located in, IEA; ISA PMID:14611657
- Or7g27: located in, IEA; ISA PMID:14611657
- Or7g28: located in, IEA; ISA PMID:14611657
- Or7g29: located in, IEA; ISA PMID:14611657
- Or7g30: located in, IEA; ISA PMID:14611657
- Or7g31: located in, IEA; ISA PMID:14611657
- Or7g32: located in, IEA; ISA PMID:14611657
- Or7g33: located in, IEA; ISA PMID:14611657
- Or7g34: located in, IEA; ISA PMID:14611657
- Or7g35: located in, IEA; ISA PMID:14611657
- Or7h8: located in, IEA; ISA PMID:14611657
- Or8a1b: located in, IEA; ISA PMID:14611657
- Or8b1: located in, IEA; ISA PMID:14611657
- Or8b101: located in, IEA; ISA PMID:14611657
- Or8b12: located in, IEA; ISA PMID:14611657
- Or8b12b: located in, IEA; ISA PMID:14611657
- Or8b12c: located in, IEA; ISA PMID:14611657
- Or8b12i: located in, IEA; ISA PMID:14611657
- Or8b1b: located in, IEA; ISA PMID:14611657
- Or8b1c: located in, IEA; ISA PMID:14611657
- Or8b3: located in, IEA; ISA PMID:14611657
- Or8b35: located in, IEA; ISA PMID:14611657
- Or8b36: located in, IEA; ISA PMID:14611657
- Or8b37: located in, IEA; ISA PMID:14611657
- Or8b38: located in, IEA; ISA PMID:14611657
- Or8b39 (olfactory receptor family 8 subfamily B member 39): located in, IEA; ISA PMID:14611657
- Or8b3b: located in, IEA; ISA PMID:14611657
- Or8b4: located in, IEA; ISA PMID:14611657
- Or8b40: located in, IEA; ISA PMID:14611657
- Or8b41: located in, IEA; ISA PMID:14611657
- Or8b42: located in, IEA; ISA PMID:14611657
- Or8b43: located in, IEA; ISA PMID:14611657
- Or8b44: located in, IEA; ISA PMID:14611657
- Or8b46: located in, IEA; ISA PMID:14611657
- Or8b48: located in, IEA; ISA PMID:14611657
- Or8b49: located in, IEA; ISA PMID:14611657
- Or8b50: located in, IEA; ISA PMID:14611657
- Or8b51: located in, IEA; ISA PMID:14611657
- Or8b52 (olfactory receptor family 8 subfamily B member 52): located in, IEA; ISA PMID:14611657
- Or8b53: located in, IEA; ISA PMID:14611657
- Or8b54: located in, IEA; ISA PMID:14611657
- Or8b55: located in, IEA; ISA PMID:14611657
- Or8b56 (olfactory receptor family 8 subfamily B member 56): located in, IEA; ISA PMID:14611657
- Or8b57: located in, IEA; ISA PMID:14611657
- Or8b8: located in, IEA; ISA PMID:14611657
- Or8b9: located in, IEA; ISA PMID:14611657
- Or8c10: located in, IEA; ISA PMID:14611657
- Or8c11: located in, IEA; ISA PMID:14611657
- Or8c13 (olfactory receptor family 8 subfamily C member 13): located in, IEA; ISA PMID:14611657
- Or8c15: located in, IEA; ISA PMID:14611657
- Or8c16: located in, IEA; ISA PMID:14611657
- Or8c17: located in, IEA; ISA PMID:14611657
- Or8c20: located in, IEA; ISA PMID:14611657
- Or8c8: located in, IEA; ISA PMID:14611657
- Or8c9: located in, IEA; ISA PMID:14611657
- Or8d1: located in, IEA; ISA PMID:14611657
- Or8d1b: located in, IEA; ISA PMID:14611657
- Or8d2: located in, IEA; ISA PMID:14611657
- Or8d23: located in, IEA; ISO PMID:14611657
- Or8d2b: located in, IEA; ISA PMID:14611657
- Or8d4: located in, IEA; ISA PMID:14611657
- Or8d6: located in, IEA; ISA PMID:14611657
- Or8g17: located in, IEA; ISA PMID:14611657
- Or8g19: located in, IEA; ISA PMID:14611657
- Or8g2: located in, IEA; ISA PMID:14611657
- Or8g20: located in, IEA; ISA PMID:14611657
- Or8g21: located in, IEA; ISA PMID:14611657
- Or8g23: located in, IEA; ISA PMID:14611657
- Or8g24: located in, IEA; ISA PMID:14611657
- Or8g26: located in, IEA; ISA PMID:14611657
- Or8g27: located in, IEA; ISA PMID:14611657
- Or8g28: located in, IEA; ISA PMID:14611657
- Or8g2b: located in, IEA; ISA PMID:14611657
- Or8g30: located in, IEA; ISA PMID:14611657
- Or8g32: located in, IEA; ISA PMID:14611657
- Or8g33: located in, IEA; ISA PMID:14611657
- Or8g34: located in, IEA; ISA PMID:14611657
- Or8g35: located in, IEA; ISA PMID:14611657
- Or8g36: located in, IEA; ISA PMID:14611657
- Or8g37: located in, IEA; ISA PMID:14611657
- Or8g4: located in, IEA; ISA PMID:14611657
- Or8g50: located in, IEA; ISA PMID:14611657
- Or8g51: located in, IEA; ISA PMID:14611657
- Or8g52: located in, IEA; ISA PMID:14611657
- Or8g53: located in, IEA; ISA PMID:14611657
- Or8g54: located in, IEA; ISA PMID:14611657
- Or8g55: located in, IEA; ISA PMID:14611657
- Or8h10: located in, IEA; ISA PMID:14611657
- Or8h7: located in, IEA; ISA PMID:14611657
- Or8h8: located in, IEA; ISA PMID:14611657
- Or8h9: located in, IEA; ISA PMID:14611657
- Or8i2: located in, IEA; ISA PMID:14611657
- Or8j3: located in, IEA; ISA PMID:14611657
- Or8j3b: located in, IEA; ISA PMID:14611657
- Or8j3c: located in, IEA; ISA PMID:14611657
- Or8k1: located in, IEA; ISA PMID:14611657
- Or8k16: located in, IEA; ISA PMID:14611657
- Or8k17: located in, IEA; ISA PMID:14611657
- Or8k18: located in, IEA; ISA PMID:14611657
- Or8k20: located in, IEA; ISA PMID:14611657
- Or8k22: located in, IEA; ISA PMID:14611657
- Or8k23: located in, IEA; ISA PMID:14611657
- Or8k24 (olfactory receptor family 8 subfamily K member 24): located in, IEA; ISA PMID:14611657
- Or8k25: located in, IEA; ISA PMID:14611657
- Or8k27: located in, IEA; ISA PMID:14611657
- Or8k28: located in, IEA; ISA PMID:14611657
- Or8k3: located in, IEA; ISA PMID:14611657
- Or8k30: located in, IEA; ISA PMID:14611657
- Or8k32: located in, IEA; ISA PMID:14611657
- Or8k33: located in, IEA; ISA PMID:14611657
- Or8k35: located in, IEA; ISA PMID:14611657
- Or8k37: located in, IEA; ISA PMID:14611657
- Or8k38: located in, IEA; ISA PMID:14611657
- Or8k39: located in, IEA; ISA PMID:14611657
- Or8k3b: located in, IEA; ISA PMID:14611657
- Or8k40: located in, IEA; ISA PMID:14611657
- Or8k41: located in, IEA; ISA PMID:14611657
- Or8k53: located in, IEA; ISA PMID:14611657
- Or8s10: located in, IEA; ISA PMID:14611657
- Or8s16: located in, IEA; ISA PMID:14611657
- Or8s2: located in, IEA; ISA PMID:14611657
- Or8s5 (olfactory receptor family 8 subfamily S member 5): located in, IEA; ISA PMID:14611657
- Or8s8: located in, IEA; ISA PMID:14611657
- Or8u10: located in, IEA; ISA PMID:14611657
- Or8u8: located in, IEA; ISA PMID:14611657
- Or8u9: located in, IEA; ISA PMID:14611657
- Or8w1: located in, IEA; ISA PMID:14611657
- Or9a2: located in, IEA; ISA PMID:14611657
- Or9a4: located in, IEA; ISA PMID:14611657
- Or9a7: located in, IEA; ISA PMID:14611657
- Or9e1: located in, IEA; ISA PMID:14611657
- Or9g19: located in, IEA; ISA PMID:14611657
- Or9g20: located in, IEA; ISA PMID:14611657
- Or9g3 (olfactory receptor family 9 subfamily G member 3): located in, IEA; ISA PMID:14611657
- Or9g4: located in, IEA; ISA PMID:14611657
- Or9g4b: located in, IEA; ISA PMID:14611657
- Or9g8 (olfactory receptor family 9 subfamily G member 8): located in, IEA; ISA PMID:14611657
- Or9i1: located in, IEA; ISA PMID:14611657
- Or9i14: located in, IEA; ISA PMID:14611657
- Or9i16: located in, IEA; ISA PMID:14611657
- Or9i1b: located in, IEA; ISA PMID:14611657
- Or9i2: located in, IEA; ISA PMID:14611657
- Or9k2: located in, IEA; ISA PMID:14611657
- Or9k2b: located in, IEA; ISA PMID:14611657
- Or9k7: located in, IEA; ISA PMID:14611657
- Or9m1: located in, IEA; ISA PMID:14611657
- Or9m1b: located in, IEA; ISA PMID:14611657
- Or9m2: located in, IEA; ISA PMID:14611657
- Or9q1: located in, IEA; ISA PMID:14611657
- Or9q2: located in, IEA; ISA PMID:14611657
- Or9r3: located in, IEA; ISA PMID:14611657
- Or9r7: located in, IEA; ISA PMID:14611657
- Or9s13 (olfactory receptor family 9 subfamily S member 13): located in, IEA; ISA PMID:14611657
- Or9s14: located in, IEA; ISA PMID:14611657
- Or9s15: located in, IEA; ISA PMID:14611657
- Or9s18: located in, IEA; ISA PMID:14611657
- Or9s23: located in, IEA; ISA PMID:14611657
- Or9s27: located in, IEA; ISA PMID:14611657
- Orai1: is active in, IBA | located in, IDA PMID:17343823
- Orai2: is active in, IBA | located in, IDA PMID:17343823
- Orai3: is active in, IBA | located in, IDA PMID:17343823
- Otop1: located in, IDA PMID:12651873; IEA
- Otop3: located in, IEA; ISS PMID:12651873
- P2rx7: located in, IDA PMID:15713258; IEA; ISO
- Paf1 (Paf1, RNA polymerase II complex component): located in, ISO | part of, IEA
- Pals1: located in, ISS PMID:10753959
- Pals2: located in, IEA; ISS PMID:10753959
- Pcdh15: located in, IEA; ISS PMID:11138007
- Pcdha1 (protocadherin alpha 1): located in, IDA PMID:15347688; IEA
- Pcdha10: located in, IDA PMID:15347688; IEA
- Pcdha11: located in, IDA PMID:15347688; IEA
- Pcdha12 (protocadherin alpha 12): located in, IDA PMID:15347688; IEA
- Pcdha3: located in, IDA PMID:15347688; IEA
- Pcdha4: located in, IDA PMID:15347688; IEA
- Pcdha5: located in, IDA PMID:15347688; IEA
- Pcdha6: located in, IDA PMID:15347688; IEA
- Pcdha7: located in, IDA PMID:15347688; IEA
- Pcdha8: located in, IDA PMID:15347688; IEA
- Pcdha9 (protocadherin alpha 9): located in, IDA PMID:15347688; IEA
- Pcdhga1: located in, IDA PMID:15347688; IEA
- Pcdhga10: located in, IDA PMID:15347688; IEA
- Pcdhga11: located in, IDA PMID:15347688; IEA
- Pcdhga12: located in, IDA PMID:15347688; IEA
- Pcdhga2: located in, IDA PMID:15347688; IEA
- Pcdhga3: located in, IDA PMID:15347688; IEA
- Pcdhga4: located in, IDA PMID:15347688; IEA
- Pcdhga5: located in, IDA PMID:15347688; IEA
- Pcdhga6: located in, IDA PMID:15347688; IEA
- Pcdhga7: located in, IDA PMID:15347688; IEA
- Pcdhga8: located in, IDA PMID:15347688; IEA
- Pcdhga9 (protocadherin gamma subfamily A, 9): located in, IDA PMID:15347688; IEA
- Pcdhgb1: located in, IDA PMID:15347688; IEA
- Pcdhgb2: located in, IDA PMID:15347688; IEA
- Pcdhgb4: located in, IDA PMID:15347688; IEA
- Pcdhgb5: located in, IDA PMID:15347688; IEA
- Pcdhgb6: located in, IDA PMID:15347688; IEA
- Pcdhgb7: located in, IDA PMID:15347688; IEA
- Pcdhgc3: located in, IDA PMID:15347688; IEA
- Pcdhgc4: located in, IDA PMID:15347688; IEA
- Pcdhgc5: located in, IDA PMID:15347688; IEA
- Pde3a: located in, EXP PMID:11420239; IDA PMID:23008439; IEA

GO term: membrane
A lipid bilayer along with all the proteins and protein complexes embedded in it and attached to it.
Identifier: GO:0016020
Parent terms: is a cellular anatomical structure
Child terms with annotated genes: annulate lamellae (7); plasma membrane (6838); clathrin-coated pit (72); outer membrane (253); extrinsic component of membrane (201); organelle membrane (3707); phagophore assembly site membrane (22); nuclear outer membrane-endoplasmic reticulum membrane network (1289); coated membrane (102); side of membrane (773); plasma membrane region (1599); membrane protein complex (1289); membrane microdomain (361)
